Organism: Homo sapiens
Source: DisGeNET, all sources
Class: Mental or Behavioral Dysfunction

Score below 0.1, mostly text-mined (9):
CDH13, BCHE, BDNF, COMT, NR3C1, HTR1B, SLC6A3, BHLHE40, SLC9A9

Disease: Attention deficit-hyperactivity
UMLS: C1399930
